Organism: Drosophila melanogaster
Source: FlyEnrichr library GO Biological Process GeneRIF
Set type: genes linked to the term through PubMed papers that mention both

Genes (12):
koi, Lam, Pgant4, park, klar, ari-1, kn, ct, Tango1, wash, mud, syd

Gene set: nuclear membrane organization (GO:0071763)
